ZDHHC5 (Homo sapiens): relations recorded in curated interaction databases

ZDHHC5 interacts with AARS1 (IntAct) [PMID 31402609]; ACAA1 (BioGRID) [PMID 22939629]; ACAA2 (IntAct) [PMID 31402609]; ACACA (IntAct) [PMID 31402609]; ACADM (IntAct) [PMID 31402609]; ACE2 (IntAct) [PMID 33845483]; ACLY (IntAct) [PMID 31402609]; ACO2 (IntAct) [PMID 31402609]; ACOT7 (IntAct) [PMID 31402609]; ACSL3 (IntAct) [PMID 31402609]; ADD1 (IntAct) [PMID 31402609]; AFDN (BioGRID) [PMID 34079125]; AGL (IntAct) [PMID 31402609]; AHCY (IntAct) [PMID 31402609]; AHCYL1 (IntAct) [PMID 31402609]; AIMP1 (IntAct) [PMID 31402609]; AIMP2 (IntAct) [PMID 31402609]; AKAP13 (IntAct) [PMID 31402609]; AKAP8L (IntAct) [PMID 31402609]; AKR1A1 (IntAct) [PMID 31402609]; AKR1B1 (IntAct) [PMID 31402609]; AKR1C3 (IntAct) [PMID 31402609]; ALDH18A1 (IntAct) [PMID 31402609]; ALDH1B1 (IntAct) [PMID 31402609]; ALDH3A2 (IntAct) [PMID 31402609].
ZDHHC5 interacts with ALDOA (IntAct) [PMID 31402609]; ALPG (IntAct) [PMID 31402609]; ALPP (IntAct) [PMID 31402609]; ANKHD1 (IntAct) [PMID 31402609]; ANP32A (IntAct) [PMID 31402609]; ANP32B (IntAct) [PMID 31402609]; ANP32E (IntAct) [PMID 31402609]; ANXA11 (IntAct) [PMID 31402609]; ANXA4 (IntAct) [PMID 31402609]; AP1B1 (IntAct) [PMID 31402609]; AP2A1 (IntAct) [PMID 31402609]; AP2A2 (IntAct) [PMID 31402609]; AP2B1 (IntAct) [PMID 31402609]; AP2M1 (IntAct) [PMID 31402609]; AP2S1 (IntAct) [PMID 31402609]; AP3D1 (IntAct) [PMID 31402609]; APEH (IntAct) [PMID 31402609]; ARF4 (IntAct) [PMID 31402609]; ARF6 (BioGRID) [PMID 34079125, 35844135]; ARL11 (BioGRID) [PMID 35844135]; ARL13B (BioGRID) [PMID 35844135]; ARL14 (BioGRID) [PMID 35844135]; ARL15 (BioGRID) [PMID 35844135]; ARL4C (BioGRID) [PMID 35844135]; ARL5A (BioGRID) [PMID 35844135].
ZDHHC5 interacts with ARPC5 (IntAct) [PMID 31402609]; ASNS (IntAct) [PMID 31402609]; ASPH (IntAct) [PMID 31402609]; ASS1 (IntAct) [PMID 31402609]; ATIC (IntAct) [PMID 31402609]; ATP1A1 (IntAct) [PMID 31402609]; ATP5MG (IntAct) [PMID 31402609]; ATP6V1A (IntAct) [PMID 31402609]; ATP6V1B2 (IntAct) [PMID 31402609]; ATXN10 (IntAct) [PMID 31402609]; ATXN2 (IntAct) [PMID 31402609]; ATXN2L (IntAct) [PMID 31402609]; AXL (BioGRID) [PMID 35022314]; BAG6 (IntAct) [PMID 31402609]; BASP1 (IntAct) [PMID 31402609]; BLVRA (IntAct) [PMID 31402609]; BMP2K (IntAct) [PMID 31402609]; BNC2 (IntAct) [PMID 31402609]; BRCA1 (BioGRID) [PMID 22990118]; BST2 (IntAct) [PMID 31402609]; C11orf52 (BioGRID) [PMID 34079125]; CACNA2D1 (IntAct) [PMID 31402609]; CAP1 (IntAct) [PMID 31402609]; CARS1 (IntAct) [PMID 31402609]; CAST (IntAct) [PMID 31402609].
ZDHHC5 interacts with CAV1 (BioGRID) [PMID 34079125]; CAVIN1 (IntAct) [PMID 31402609]; CBS (IntAct) [PMID 31402609]; CCL1 (IntAct) [PMID 33179750]; CCL8 (IntAct) [PMID 33179750]; CD109 (IntAct) [PMID 31402609]; CD320 (BioGRID) [PMID 33961781]; CD44 (IntAct) [PMID 31402609]; CD81 (IntAct) [PMID 32900848]; CDC37 (IntAct) [PMID 31402609]; CDC42 (IntAct/BioGRID) [PMID 31402609, 31871319]; CDH1 (BioGRID) [PMID 25468996]; CDKN2A (IntAct) [PMID 31402609]; CFTR (IntAct) [PMID 36012204]; CGN (IntAct) [PMID 31402609]; CHCHD3 (IntAct) [PMID 31402609]; CHD4 (IntAct) [PMID 31402609]; CHORDC1 (IntAct) [PMID 31402609]; CHTOP (IntAct) [PMID 31402609]; CKAP4 (IntAct) [PMID 31402609]; CKAP5 (IntAct) [PMID 31402609]; CLASP1 (IntAct) [PMID 31402609]; CLDND1 (IntAct/BioGRID) [PMID 26186194, 28514442, 33961781]; CLINT1 (IntAct) [PMID 31402609]; CLPX (IntAct) [PMID 31402609].
ZDHHC5 interacts with CLTB (IntAct) [PMID 31402609]; CLTC (IntAct) [PMID 31402609]; CLTCL1 (IntAct) [PMID 31402609]; CLUH (IntAct) [PMID 31402609]; CNBP (IntAct) [PMID 31402609]; CNN2 (IntAct) [PMID 31402609]; CNOT1 (IntAct) [PMID 31402609]; CNP (IntAct) [PMID 31402609]; COBL (IntAct) [PMID 31402609]; COLGALT1 (IntAct) [PMID 31402609]; COPB1 (IntAct) [PMID 31402609]; COPS8 (IntAct) [PMID 31402609]; CPSF3 (IntAct) [PMID 31402609]; CS (IntAct) [PMID 31402609]; CSE1L (IntAct) [PMID 31402609]; CSNK1G3 (IntAct) [PMID 31402609]; CTDSPL (IntAct/BioGRID) [PMID 27880917]; CTH (IntAct) [PMID 31402609]; CUL3 (IntAct) [PMID 31402609]; CUX1 (IntAct) [PMID 31402609]; CXADR (BioGRID) [PMID 34079125]; CYBRD1 (IntAct) [PMID 31402609]; CYFIP1 (IntAct) [PMID 31402609]; DAB2 (IntAct) [PMID 31402609]; DARS1 (IntAct) [PMID 31402609].
ZDHHC5 interacts with DBN1 (IntAct/BioGRID) [PMID 26496610]; DDB1 (IntAct) [PMID 31402609]; DDOST (IntAct) [PMID 31402609]; DDT (IntAct) [PMID 31402609]; DDX19B (IntAct) [PMID 31402609]; DDX21 (IntAct) [PMID 31402609]; DDX23 (IntAct) [PMID 31402609]; DDX24 (IntAct) [PMID 31402609]; DDX39B (IntAct) [PMID 31402609]; DDX42 (IntAct) [PMID 31402609]; DDX46 (IntAct) [PMID 31402609]; DDX50 (IntAct) [PMID 31402609]; DECR1 (IntAct) [PMID 31402609]; DEK (IntAct) [PMID 31402609]; DENND1A (IntAct) [PMID 31402609]; DFFA (IntAct) [PMID 31402609]; DIAPH1 (IntAct) [PMID 31402609]; DIRAS3 (BioGRID) [PMID 34079125]; DLD (IntAct) [PMID 31402609]; DLST (IntAct) [PMID 31402609]; DNAJA2 (IntAct) [PMID 31402609]; DNAJB1 (IntAct) [PMID 31402609]; DNAJC5 (BioGRID) [PMID 33957083]; DNMT1 (IntAct) [PMID 31402609]; DPYSL2 (IntAct) [PMID 31402609].
ZDHHC5 interacts with DSG2 (IntAct) [PMID 31402609]; DST (IntAct) [PMID 31402609]; DTX2 (BioGRID) [PMID 35198878]; DYNC1H1 (IntAct) [PMID 31402609]; DYNLL1 (IntAct) [PMID 31402609]; EBAG9 (BioGRID) [PMID 34079125]; EBNA1BP2 (IntAct) [PMID 31402609]; ECH1 (IntAct) [PMID 31402609]; ECHS1 (IntAct) [PMID 31402609]; ECPAS (IntAct) [PMID 31402609]; EDC4 (IntAct) [PMID 31402609]; EEF1E1 (IntAct) [PMID 31402609]; EEF2 (IntAct) [PMID 31402609]; EFR3A (IntAct) [PMID 31402609]; EGFR (IntAct/BioGRID) [PMID 35384245]; EHD2 (IntAct) [PMID 31402609]; EIF2B3 (IntAct) [PMID 31402609]; EIF2S2 (IntAct) [PMID 31402609]; EIF2S3 (IntAct) [PMID 31402609]; EIF3I (IntAct) [PMID 31402609]; EIF3M (IntAct) [PMID 31402609]; EIF5 (IntAct) [PMID 31402609]; EIF5A (IntAct) [PMID 31402609]; ELOB (IntAct) [PMID 31402609]; ELP1 (IntAct) [PMID 31402609].
ZDHHC5 interacts with EML4 (IntAct) [PMID 31402609]; EPB41L4A (BioGRID) [PMID 34079125]; EPHA4 (IntAct/BioGRID) [PMID 35384245]; EPRS1 (IntAct) [PMID 31402609]; ERO1A (IntAct) [PMID 31402609]; ESYT1 (IntAct) [PMID 31402609]; ETFB (IntAct) [PMID 31402609]; EXOSC10 (IntAct) [PMID 31402609]; EZR (BioGRID) [PMID 34079125]; FAM83H (IntAct) [PMID 31402609]; FASN (IntAct) [PMID 31402609]; FAU (IntAct) [PMID 31402609]; FBXO2 (IntAct) [PMID 31402609]; FGFR4 (IntAct/BioGRID) [PMID 35384245]; FH (IntAct) [PMID 31402609]; FLOT1 (IntAct/BioGRID) [PMID 31402609, 34079125]; FLOT2 (IntAct) [PMID 31402609]; FTSJ3 (IntAct) [PMID 31402609]; GAK (IntAct) [PMID 31402609]; GANAB (IntAct) [PMID 31402609]; GAPVD1 (IntAct) [PMID 31402609]; GBF1 (IntAct) [PMID 31402609]; GCN1 (IntAct) [PMID 31402609]; GEMIN4 (IntAct) [PMID 31402609]; GET3 (IntAct) [PMID 31402609].
ZDHHC5 interacts with GFPT1 (IntAct) [PMID 31402609]; GIGYF2 (IntAct) [PMID 31402609]; GJA1 (BioGRID) [PMID 34079125]; GJD3 (BioGRID) [PMID 34079125]; GLO1 (IntAct) [PMID 31402609]; GNAI1 (IntAct) [PMID 31402609]; GNAI2 (IntAct) [PMID 31402609]; GNAI3 (IntAct) [PMID 31402609]; GNAS (IntAct) [PMID 31402609]; GNB1 (IntAct) [PMID 31402609]; GNB2 (IntAct/BioGRID) [PMID 31402609, 37689310]; GNB4 (IntAct) [PMID 31402609]; GNG12 (IntAct) [PMID 31402609]; GOLGA7 (IntAct/BioGRID) [PMID 31402609, 34117209, 35271311]; GOLGA7B (IntAct/BioGRID) [PMID 26186194, 28514442, 31402609, 33961781]; GPR21 (IntAct/BioGRID) [PMID 28514442, 33961781]; GRPEL1 (IntAct) [PMID 31402609]; GSTM3 (IntAct) [PMID 31402609]; GSTO1 (IntAct) [PMID 31402609]; GTF3C4 (IntAct) [PMID 31402609]; GTPBP4 (IntAct) [PMID 31402609]; GYPA (BioGRID) [PMID 33961781]; H1-10 (IntAct) [PMID 31402609]; H1-5 (IntAct) [PMID 31402609]; HACD3 (IntAct) [PMID 31402609].
ZDHHC5 interacts with HADHA (IntAct) [PMID 31402609]; HADHB (IntAct) [PMID 31402609]; HAT1 (IntAct) [PMID 31402609]; HAVCR2 (IntAct/BioGRID) [PMID 28514442, 33961781]; HCFC1 (IntAct) [PMID 31402609]; HEXIM1 (IntAct) [PMID 31402609]; HIP1 (IntAct) [PMID 31402609]; HK1 (IntAct) [PMID 31402609]; HK2 (IntAct) [PMID 31402609]; HM13 (IntAct) [PMID 31402609]; HMGA1 (IntAct) [PMID 31402609]; HMGB1 (IntAct) [PMID 31402609]; HMGB3 (IntAct) [PMID 31402609]; HMGCS1 (IntAct) [PMID 31402609]; HNRNPAB (IntAct) [PMID 31402609]; HOOK1 (IntAct) [PMID 31402609]; HRAS (IntAct/BioGRID) [PMID 30194290, 30639242]; HSD17B4 (IntAct) [PMID 31402609]; HSPE1 (IntAct) [PMID 31402609]; HUWE1 (IntAct) [PMID 31402609]; HYOU1 (IntAct) [PMID 31402609]; IARS1 (IntAct) [PMID 31402609]; IARS2 (IntAct) [PMID 31402609]; IDE (IntAct) [PMID 31402609]; IDH3A (IntAct) [PMID 31402609].
ZDHHC5 interacts with IGKV2D-24 (IntAct) [PMID 31402609]; INF2 (IntAct) [PMID 31402609]; IPO5 (IntAct) [PMID 31402609]; IPO8 (IntAct) [PMID 31402609]; IPO9 (IntAct) [PMID 31402609]; IQGAP1 (IntAct/BioGRID) [PMID 26496610, 31402609]; ISOC1 (IntAct) [PMID 31402609]; ITGB1 (IntAct) [PMID 31402609]; ITPR1 (IntAct) [PMID 31402609]; KCNJ2 (IntAct) [PMID 32541000]; KCNK3 (IntAct) [PMID 36012204]; KHSRP (IntAct) [PMID 31402609]; KIF21A (IntAct) [PMID 31402609]; KIF5B (IntAct) [PMID 31402609]; KPNB1 (IntAct) [PMID 31402609]; KRAS (IntAct/BioGRID) [PMID 30194290, 30639242, 34079125]; KTN1 (IntAct) [PMID 31402609]; LAMP1 (IntAct/BioGRID) [PMID 29568061, 34079125]; LAMTOR1 (IntAct/BioGRID) [PMID 31402609, 34079125]; LAP3 (IntAct) [PMID 31402609]; LARS1 (IntAct) [PMID 31402609]; LASP1 (IntAct) [PMID 31402609]; LCK (BioGRID) [PMID 34079125]; LGALS1 (IntAct) [PMID 31402609]; LIMA1 (IntAct/BioGRID) [PMID 26496610].
ZDHHC5 interacts with LONP1 (IntAct) [PMID 31402609]; LRBA (IntAct) [PMID 31402609]; LRRFIP2 (IntAct) [PMID 31402609]; LSM4 (IntAct) [PMID 31402609]; LTA4H (IntAct) [PMID 31402609]; LYN (IntAct/BioGRID) [PMID 31402609, 34079125]; MACF1 (IntAct) [PMID 31402609]; MAGED2 (IntAct) [PMID 31402609]; MAP2K1 (IntAct) [PMID 31402609]; MAP4 (IntAct) [PMID 31402609]; MAPK1 (IntAct) [PMID 31402609]; MARCKS (BioGRID) [PMID 34079125]; MAT2B (IntAct) [PMID 31402609]; MCM2 (IntAct) [PMID 31402609]; MCM4 (IntAct) [PMID 31402609]; MCM6 (IntAct) [PMID 31402609]; MCM7 (IntAct) [PMID 31402609]; MMAB (BioGRID) [PMID 33961781]; MPRIP (IntAct) [PMID 31402609]; MSH2 (IntAct) [PMID 31402609]; MSH6 (IntAct) [PMID 31402609]; MSLN (IntAct) [PMID 31402609]; MUC13 (IntAct) [PMID 31402609]; MYADM (IntAct) [PMID 31402609]; MYBBP1A (IntAct) [PMID 31402609].
ZDHHC5 interacts with MYG1 (IntAct) [PMID 31402609]; MYO18A (IntAct) [PMID 31402609]; MYO1B (IntAct) [PMID 31402609]; MYO5A (IntAct) [PMID 31402609]; MYO5B (IntAct) [PMID 31402609]; MYO6 (IntAct/BioGRID) [PMID 29467281, 31402609]; MYOF (IntAct) [PMID 31402609]; NAA15 (IntAct) [PMID 31402609]; NANS (IntAct) [PMID 31402609]; NAP1L4 (IntAct) [PMID 31402609]; NASP (IntAct) [PMID 31402609]; NCAPD2 (IntAct) [PMID 31402609]; NCAPH (IntAct) [PMID 31402609]; NCBP1 (IntAct) [PMID 31402609]; NCEH1 (IntAct) [PMID 31402609]; NIBAN2 (IntAct) [PMID 31402609]; NKRF (IntAct) [PMID 31402609]; NOD2 (BioGRID) [PMID 35066577]; NOMO3 (IntAct) [PMID 31402609]; NOP2 (IntAct) [PMID 31402609]; NRAS (IntAct/BioGRID) [PMID 30194290, 30639242]; NTRK2 (IntAct/BioGRID) [PMID 35384245]; NUDC (IntAct) [PMID 31402609]; NUDT5 (IntAct) [PMID 31402609]; NUFIP2 (IntAct) [PMID 31402609].
ZDHHC5 interacts with NUMA1 (IntAct) [PMID 31402609]; NUMB (IntAct) [PMID 31402609]; NUP188 (IntAct) [PMID 31402609]; NUP210 (IntAct) [PMID 31402609]; NUPR1 (BioGRID) [PMID 32780723]; OCLN (BioGRID) [PMID 34079125]; OGDH (IntAct) [PMID 31402609]; OLA1 (IntAct) [PMID 31402609]; OXCT1 (IntAct) [PMID 31402609]; PACSIN3 (IntAct) [PMID 31402609]; PAFAH1B1 (IntAct) [PMID 31402609]; PANX1 (BioGRID) [PMID 34079125]; PARD3 (BioGRID) [PMID 34079125]; PARP1 (IntAct) [PMID 31402609]; PC (IntAct) [PMID 31402609]; PCDH7 (BioGRID) [PMID 36762613]; PDE8A (IntAct) [PMID 31402609]; PDIA3 (IntAct) [PMID 31402609]; PDXDC1 (IntAct) [PMID 31402609]; PEX5 (IntAct) [PMID 31402609]; PFAS (IntAct) [PMID 31402609]; PFKL (IntAct) [PMID 31402609]; PFKM (IntAct) [PMID 31402609]; PFKP (IntAct) [PMID 31402609]; PFN2 (IntAct) [PMID 31402609].
ZDHHC5 interacts with PGD (IntAct) [PMID 31402609]; PGK1 (IntAct) [PMID 31402609]; PHGDH (IntAct) [PMID 31402609]; PI4KA (IntAct) [PMID 31402609]; PICALM (IntAct) [PMID 31402609]; PIK3C2A (IntAct) [PMID 31402609]; PKHD1 (BioGRID) [PMID 34079125]; PLA2G4A (IntAct) [PMID 31402609]; PLCD3 (IntAct) [PMID 31402609]; PLEC (IntAct) [PMID 31402609]; PLOD1 (IntAct) [PMID 31402609]; PNPT1 (IntAct) [PMID 31402609]; PODXL (IntAct) [PMID 31402609]; POLR2A (IntAct) [PMID 31402609]; POR (IntAct) [PMID 31402609]; PPAT (IntAct) [PMID 31402609]; PPP1CB (IntAct/BioGRID) [PMID 26496610, 31402609]; PPP1CC (IntAct) [PMID 31402609]; PPP1R12A (IntAct) [PMID 31402609]; PPP1R18 (IntAct) [PMID 31402609]; PRDX4 (IntAct) [PMID 31402609]; PRDX5 (IntAct) [PMID 31402609]; PRKACA (IntAct) [PMID 31402609]; PRKDC (IntAct) [PMID 31402609]; PRMT1 (IntAct) [PMID 31402609].
ZDHHC5 interacts with PRNP (IntAct) [PMID 31402609]; PROCR (IntAct) [PMID 31402609]; PRPF8 (IntAct) [PMID 31402609]; PSAT1 (IntAct) [PMID 31402609]; PSMB2 (IntAct) [PMID 31402609]; PSMD10 (IntAct) [PMID 31402609]; PSMD12 (IntAct) [PMID 31402609]; PSMD14 (IntAct) [PMID 31402609]; PSMD6 (IntAct) [PMID 31402609]; PSME1 (IntAct) [PMID 31402609]; PSME2 (IntAct) [PMID 31402609]; PSME3 (IntAct) [PMID 31402609]; PTMA (IntAct) [PMID 31402609]; PTP4A1 (IntAct) [PMID 31402609]; PTPRF (IntAct) [PMID 31402609]; PURA (IntAct) [PMID 31402609]; PYCR1 (IntAct) [PMID 31402609]; PYGL (IntAct) [PMID 31402609]; QARS1 (IntAct) [PMID 31402609]; QDPR (IntAct) [PMID 31402609]; RAB11A (BioGRID) [PMID 37232246]; RAB14 (IntAct) [PMID 31402609]; RAB18 (IntAct) [PMID 31402609]; RAB1A (IntAct) [PMID 31402609]; RAB1B (IntAct) [PMID 31402609].
ZDHHC5 interacts with RAB25 (BioGRID) [PMID 37232246]; RAB2A (BioGRID) [PMID 34079125]; RAB35 (BioGRID) [PMID 34079125]; RAB5A (BioGRID) [PMID 34079125]; RAB6A (IntAct) [PMID 31402609]; RAB9A (BioGRID) [PMID 34079125]; RABGGTB (IntAct) [PMID 31402609]; RAC1 (IntAct/BioGRID) [PMID 31402609, 31871319]; RAC2 (BioGRID) [PMID 31871319]; RAC3 (BioGRID) [PMID 31871319]; RAD50 (IntAct) [PMID 31402609]; RAE1 (IntAct) [PMID 31402609]; RAI14 (IntAct) [PMID 31402609]; RALA (IntAct) [PMID 31402609]; RANBP2 (IntAct) [PMID 31402609]; RANGAP1 (IntAct) [PMID 31402609]; RAP1B (IntAct) [PMID 31402609]; RBBP4 (IntAct) [PMID 31402609]; RBM25 (IntAct) [PMID 31402609]; RCC1 (IntAct) [PMID 31402609]; RCC2 (IntAct) [PMID 31402609]; RDH10 (IntAct) [PMID 31402609]; REPS1 (IntAct) [PMID 31402609]; RHBDF2 (BioGRID) [PMID 31177093]; RHOA (IntAct/BioGRID) [PMID 31402609, 31871319].
ZDHHC5 interacts with RHOB (BioGRID) [PMID 31871319, 34079125]; RHOC (BioGRID) [PMID 31871319]; RHOD (BioGRID) [PMID 31871319]; RHOF (BioGRID) [PMID 31871319]; RHOG (BioGRID) [PMID 31871319]; RHOH (BioGRID) [PMID 31871319]; RHOJ (BioGRID) [PMID 31871319]; RHOQ (BioGRID) [PMID 31871319]; RHOU (BioGRID) [PMID 31871319]; RHOV (BioGRID) [PMID 31871319]; RND1 (BioGRID) [PMID 31871319]; RND2 (BioGRID) [PMID 31871319]; RND3 (BioGRID) [PMID 31871319]; RNF128 (BioGRID) [PMID 32614325]; RNF20 (IntAct) [PMID 31402609]; RNF4 (BioGRID) [PMID 29180619]; RNF43 (BioGRID) [PMID 34702444]; ROR2 (IntAct/BioGRID) [PMID 35384245]; RPL26 (IntAct) [PMID 31402609]; RPL30 (IntAct) [PMID 31402609]; RPL32 (IntAct) [PMID 31402609]; RPL34 (IntAct) [PMID 31402609]; RPL35 (IntAct) [PMID 31402609]; RPL37A (IntAct) [PMID 31402609]; RPS14 (IntAct) [PMID 31402609].
ZDHHC5 interacts with RPS15A (IntAct) [PMID 31402609]; RPS21 (IntAct) [PMID 31402609]; RPS25 (IntAct) [PMID 31402609]; RRAS2 (IntAct) [PMID 31402609]; RTCA (IntAct) [PMID 31402609]; RTN4 (IntAct) [PMID 31402609]; RUVBL2 (IntAct) [PMID 31402609]; SAMHD1 (IntAct) [PMID 31402609]; SART1 (IntAct) [PMID 31402609]; SART3 (IntAct) [PMID 31402609]; SCAMP3 (IntAct) [PMID 31402609]; SCRIB (IntAct) [PMID 31402609]; SDCBP (IntAct) [PMID 31402609]; SEC16A (IntAct) [PMID 31402609]; SEC22B (IntAct) [PMID 31402609]; SEC23A (IntAct) [PMID 31402609]; SEC31A (IntAct) [PMID 31402609]; SEPTIN7 (IntAct) [PMID 31402609]; SF3B6 (IntAct) [PMID 31402609]; SFN (IntAct) [PMID 31402609]; SHMT2 (IntAct) [PMID 31402609]; SIDT2 (BioGRID) [PMID 33961781]; SLC16A1 (IntAct) [PMID 31402609]; SLC16A3 (IntAct) [PMID 31402609]; SLC1A5 (IntAct) [PMID 31402609].
ZDHHC5 interacts with SLC25A13 (IntAct) [PMID 31402609]; SLC25A4 (IntAct) [PMID 31402609]; SLC25A6 (IntAct) [PMID 31402609]; SLC2A1 (IntAct) [PMID 31402609]; SLC7A5 (IntAct) [PMID 31402609]; SLK (IntAct) [PMID 31402609]; SMARCA5 (IntAct) [PMID 31402609]; SMC1A (IntAct) [PMID 31402609]; SMC2 (IntAct) [PMID 31402609]; SMC3 (IntAct) [PMID 31402609]; SMC4 (IntAct) [PMID 31402609]; SMPDL3B (IntAct) [PMID 31402609]; SNAP23 (IntAct) [PMID 31402609]; SNRNP200 (IntAct) [PMID 31402609]; SNRNP40 (IntAct) [PMID 31402609]; SNRPA1 (IntAct) [PMID 31402609]; SP1 (IntAct) [PMID 31402609]; SPECC1L (IntAct) [PMID 31402609]; SRGAP2 (IntAct) [PMID 31402609]; SRM (IntAct) [PMID 31402609]; SRP14 (IntAct) [PMID 31402609]; SRPK1 (IntAct) [PMID 31402609]; SRPK2 (BioGRID) [PMID 26167880]; SRSF5 (IntAct) [PMID 31402609]; SSBP1 (IntAct) [PMID 31402609].
ZDHHC5 interacts with SSR3 (IntAct) [PMID 31402609]; SSR4 (IntAct) [PMID 31402609]; STAT1 (IntAct) [PMID 31402609]; STAT3 (IntAct) [PMID 31402609]; STMN1 (IntAct) [PMID 31402609]; STOM (IntAct) [PMID 31402609]; STX4 (BioGRID) [PMID 34079125]; STX6 (BioGRID) [PMID 34079125]; STX7 (BioGRID) [PMID 34079125]; STYK1 (IntAct/BioGRID) [PMID 35384245]; SUPT16H (IntAct) [PMID 31402609]; SVIL (IntAct) [PMID 31402609]; SYAP1 (IntAct) [PMID 31402609]; SYNPO (IntAct/BioGRID) [PMID 26496610]; TBL2 (IntAct) [PMID 31402609]; TCEA1 (IntAct) [PMID 31402609]; TCOF1 (IntAct) [PMID 31402609]; TES (IntAct) [PMID 31402609]; TET2 (IntAct) [PMID 31402609]; THOP1 (IntAct) [PMID 31402609]; TJP1 (IntAct) [PMID 31402609]; TLN1 (IntAct) [PMID 31402609]; TMEFF1 (IntAct/BioGRID) [PMID 26186194, 28514442, 33961781]; TMEM17 (IntAct/BioGRID) [PMID 26638075]; TMEM33 (IntAct) [PMID 31402609].
ZDHHC5 interacts with TNKS1BP1 (IntAct) [PMID 31402609]; TOP1 (IntAct) [PMID 31402609]; TOP3B (BioGRID) [PMID 35748872]; TP53 (BioGRID) [PMID 32807901]; TP53BP1 (IntAct) [PMID 31402609]; TPD52L2 (IntAct) [PMID 31402609]; TPI1 (IntAct) [PMID 31402609]; TPP2 (IntAct) [PMID 31402609]; TPR (IntAct) [PMID 31402609]; TRIM25 (IntAct/BioGRID) [PMID 29117863, 31402609]; TRIP13 (IntAct) [PMID 31402609]; TRMT112 (IntAct) [PMID 31402609]; TSR1 (IntAct) [PMID 31402609]; TTC28 (IntAct) [PMID 31402609]; TTLL12 (IntAct) [PMID 31402609]; TUBG2 (IntAct) [PMID 31402609]; TXNRD1 (IntAct) [PMID 31402609]; U2AF1 (IntAct) [PMID 31402609]; UBA1 (IntAct) [PMID 31402609]; UBA2 (IntAct) [PMID 31402609]; UBE2N (BioGRID) [PMID 22939629]; UBE2V1 (IntAct) [PMID 31402609]; UBQLN1 (IntAct) [PMID 31402609]; UBR4 (IntAct) [PMID 31402609]; UGGT1 (IntAct) [PMID 31402609].
ZDHHC5 interacts with UPF1 (IntAct) [PMID 31402609]; UQCRC2 (IntAct) [PMID 31402609]; USP15 (IntAct) [PMID 31402609]; USP7 (IntAct) [PMID 31402609]; VAMP3 (IntAct) [PMID 31402609]; VAT1 (IntAct) [PMID 31402609]; VDAC1 (IntAct) [PMID 31402609]; VPS35 (IntAct) [PMID 31402609]; WARS1 (IntAct) [PMID 31402609]; XPO1 (IntAct) [PMID 31402609]; XPOT (IntAct) [PMID 31402609]; XRCC5 (IntAct) [PMID 31402609]; YES1 (IntAct) [PMID 31402609]; YKT6 (IntAct) [PMID 31402609]; YTHDC2 (IntAct) [PMID 31402609]; ZBTB18 (IntAct) [PMID 35800763]; ZFPL1 (BioGRID) [PMID 34079125]; ZFR (IntAct) [PMID 31402609]; ZNF207 (IntAct) [PMID 31402609]; ZNF585A (BioGRID) [PMID 26496610].